Organism: Homo sapiens
Source: miEAA, NPInter mature

microRNAs (42):
hsa-miR-149-3p, hsa-miR-3178, hsa-miR-1912-3p, hsa-miR-200c-3p, hsa-miR-96-3p, hsa-miR-421, hsa-miR-424-3p, hsa-miR-205-3p, hsa-miR-1301-3p, hsa-miR-125b-2-3p, hsa-miR-545-3p, hsa-miR-548p, hsa-miR-922, hsa-miR-1244, hsa-miR-150-3p, hsa-miR-145-3p, hsa-miR-5195-3p, hsa-miR-524-3p, hsa-miR-367-3p, hsa-miR-432-3p, hsa-miR-134-5p, hsa-miR-3170, hsa-miR-302f, hsa-miR-3128, hsa-miR-15b-3p,
hsa-miR-194-3p, hsa-miR-4299, hsa-miR-3137, hsa-miR-1249-3p, hsa-miR-374b-3p, hsa-miR-550a-3p, hsa-miR-31-3p, hsa-miR-197-3p, hsa-miR-588, hsa-miR-452-3p, hsa-miR-1207-3p, hsa-miR-3118, hsa-miR-3169, hsa-miR-520d-3p, hsa-miR-582-3p, hsa-miR-764, hsa-miR-338-3p

microRNA set: COX4I1
